Transcription factor: HINFP (histone H4 transcription factor)
Species: Homo sapiens
Database: ChEA3 tissue library, liver
Content: genes co-expressed with the factor in samples of this tissue

Co-expressed genes (300):
SAG, DRAXIN, RP11-307A17.2, NPFFR1, C2orf81, ZBTB8B, ZNF506, SLC36A2, ZNF382, ZNF431, BCAS4, OPRD1, RPS6KA5, ZNF440, NANOG, MSANTD1, ZNF26, AC073065.3, AP4S1, NOS1, ZNF793, OR7D2, PDZD7, RP11-124D2.7, ZNF101,
ZNF713, TMEM236, CHST6, PPP5D1P, RNFT2, ZNF716, RASEF, CFAP107, GRAMD4P3, CACNG8, MORN3, RP11-169L17.3, RP11-10O17.1, CHST12, KIR3DX1, SLC52A1, SLC35E3, IZUMO2, SMAD2, SCN3B, AC010287.1, RP11-111M22.2, CEP135, RBM22P2, ZNF726,
ADCY2, ZNF527, CCDC30, CTC-479C5.12, CDKAL1, LRRC57, ZNF492, KPNA5, RBFOX3, MEIOC, AC004813.1, HELB, ZNF8, PAX5, NIBAN3, ZNF347, RP11-586D19.1, HNRNPA1P54, AL049794.1, ZNF99, SSBP2, TRIM13, CTD-2521M24.4, ORC4, ASB18,
ZNF556, CCDC27, LINC02210, SHISA9, AP006285.1, AP006285.2, NEK5, EIF4E, ACOT11, SPINK9, MOBP, TCEANC2, DLEU1, RP11-15G8.1, MDM4, AC016712.1, PTGES3L, HTN3, OPHN1, DUSP28, FAM227A, HTN1, RP11-648O15.1, CFAP251, SLC9A4,
CRYBB2P1, ZNF554, TRIM73, MRPS17P1, GMEB1, KCNMB1, CYP4F8, KCTD19, TERB1, MTRFR, FGF13, ZNF665, PCDHA9, PAN3, METTL22, EXOSC6, ATP9B, RP11-77H9.1, SANBR, MGAT4C, RP11-44D5.1, ATP1A4, TBC1D8B, CCDC122, GSTO2,
SLC24A4, RP5-1000K24.2, MBD5, CCDC157, OLA1P3, RP11-229P13.2, LA16C-431H6.6, CFAP97D1, DMC1, FAM241A, AL023806.1, ADGRD2, MIPOL1, GSG1, TYW5, ASTN2, ZBTB25, AICDA, ZDHHC15, PDCD6IPP2, RP11-382D8.5, RP11-2I17.1, LDHAL6CP, C4orf36, LRRC74B,
SLC14A2, RP11-455G16.1, NOS2P3, ZNF829, ORC6, HYAL4, CHD2, ZNF835, PINLYP, RPAP2, ZBTB8A, CTC-543D15.1, OR4A14P, ODF2L, SENP5, TMEM182, ZSCAN30, AC009967.3, RP11-308D16.2, RP1-34L19.1, KCNA7, KCNRG, SMG1P5, SYCP1, ATXN3,
ZIK1P1, UNC80, ZNF445, TDRD12, COA1, TMEM213, MCF2L2, CDH7, NOPCHAP1, WDPCP, RP11-617J18.1, GYG2P1, ZKSCAN3, ZNF620, PSPN, KCNK6, RP11-386I23.1, KCNJ14, ZNF333, PLEKHD1, ADAMTSL3, SPC25, PABIR3, STPG1, ZNF100,
ZNF43, GK5, TMEM45A, BLOC1S6, AC111200.2, C3orf62, RPL21P135, RPS20P22, CRLF3, SLC24A2, CIBAR1P2, MORC4, LRRC36, AL590235.1, LRRTM4, TOGARAM2, RP11-484L7.1, MED28, ELOCP33, MTCO1P25, ZIM3, HAP1, UBXN2A, RGMA, AGO3,
ARHGAP26, ZNF85, SIDT1, GRM7, ZNF626, AC110926.4, ZNF738, PCSK7, CIMIP5, TUBD1, AL023875.1, FBXO48, IZUMO1, RP11-402K9.1, PCDHA4, ZFP82, REXO1L1P, AC000367.1, PXYLP1, EFCAB5, RP11-809N15.3, C8orf34, FSIP2, KCNG4, AC017081.1,
AC017081.3, ZNF283, ZNF70, ZNF430, MAPKAPK5, CHRNA7, XKR4, RP5-961K14.2, SLC60A2, ZNF571, GDAP2, RP4-701O16.5, ZNF714, PCDH11X, ZNF285, AC008072.1, AC074141.3, SYT5, KIAA1328, CCR4, KLHL33, NOTO, DNASE1, RP11-176H8.1, CYSLTR1,
DISP2, ST8SIA5, LETM2, ZNF426, TRAPPC2, ZNF234, SLC19A4P, CYB5R5, XRCC2, CEACAM22P, DNAAF6, POC1B, SCAND2P, ZNF169, ICA1L, KIF6, CSPG4P12, ZNF708, HMGB1P8, ARID1B, SPATA31G1, IGHVII-30-43, P2RX5-TAX1BP3, POU5F1B, MTND4P30
